Organism: Mus musculus
Source: Mouse Genome Informatics, Mammalian Phenotype annotations of single-gene genotypes

Genes whose perturbation gives this phenotype (1):
- Bach2 (BTB and CNC homology, basic leucine zipper transcription factor 2): Bach2<tm1a(EUCOMM)Wtsi>/Bach2<tm1a(EUCOMM)Wtsi>

Phenotype: increased KLRG1-positive gamma-delta T cell number
increase in the number of gamma-delta T cells positive for KLRG1, a marker associated with activation
Identifier: MP:0013424
Parent terms: is a increased gamma-delta T cell number; is a abnormal KLRG1-positive gamma-delta T cell number
